GO term: actin filament organization
Species: Candida parapsilosis CDC317
Database: Gene Ontology annotations
Description: A process that is carried out at the cellular level which results in the assembly, arrangement of constituent parts, or disassembly of cytoskeletal structures comprising actin filaments. Includes processes that control the spatial distribution of actin filaments, such as organizing filaments into meshworks, bundles, or other structures, as by cross-linking.
Identifier: GO:0007015
Synonyms: actin filament organisation
Parent terms: is a supramolecular fiber organization; part of actin cytoskeleton organization
Child terms with annotated genes: actin polymerization or depolymerization (5); actin nucleation (7); actin crosslink formation (1); actin filament bundle organization (3); actin filament branching (1); actomyosin contractile ring assembly actin filament organization (1)
Aspect: biological process
Evidence codes: IEA electronic annotation

Genes annotated directly (1):
- END3 (End3p): acts upstream of or within, IEA

Further genes annotated to more specific terms (14):
BZZ1, ARP3, ARC15, WAL1, ARC35, ARC40, IQG1, BNI1, ARC18, SAC6, ARC19, PFY1, MYO2, SCP1
